3'-5'-RNA exonuclease activity
Schizosaccharomyces pombe, Gene Ontology annotations

Catalysis of the sequential cleavage of mononucleotides from a free 3' terminus of an RNA molecule.

Identifier: GO:0000175
Synonyms: 3'-5' exoribonuclease activity; 3'-5'-exoribonuclease activity
Parent terms: is a 3'-5' exonuclease activity; is a RNA exonuclease activity, producing 5'-phosphomonoesters
Child terms with annotated genes: poly(A)-specific ribonuclease activity (5); exoribonuclease II activity (1); poly(U)-specific exoribonuclease activity, producing 3' uridine cyclic phosphate ends (1)
Aspect: molecular function
Evidence codes: EXP inferred from experiment; IBA biological aspect of ancestor; IDA direct assay; IEA electronic annotation; IMP mutant phenotype; ISO sequence orthology; NAS non-traceable author statement

Genes annotated directly (11):
- rex3 (exonuclease Rex3): enables, NAS
- dis32 (3'-5'-exoribonuclease Dis32): enables, IDA PMID:23503588; IEA
- sts5 (Dis3L2-like 3'-5'-exoribonuclease): enables, IBA
- rex2 (RNA exonuclease): enables, IEA; IBA
- dis3 (3'-5' exoribonuclease subunit Dis3): enables, IMP (part of termination of RNA polymerase II transcription, exosome-dependent) PMID:25240800; IBA; IEA
- SPOM_SPBC609.01 (Dis3-like exonuclease family protein): enables, IBA
- tri1 (CAF1 family ribonuclease): enables, IDA (has input SO:0001905) PMID:24095277; IBA
- rex4 (exoribonuclease Rex4): enables, NAS
- mpn1 (3'-5'-RNA exonuclease Mpn1): enables, IEA
- eri1 (double-strand siRNA ribonuclease Eri1): enables, IMP PMID:18438419; IEA; IBA
- rrp6 (exosome 3'-5' exoribonuclease subunit Rrp6): enables, EXP (has input SO:0000646; part of siRNA catabolic process) PMID:28541282; IEA; IBA

Genes annotated directly: enables, ISO (5):
- rex1 (3'-5'- exoribonuclease Rex1)
- rrp42 (exosome subunit Rrp42)
- rrp43 (exosome subunit Rrp43)
- rrp45 (exosome subunit Rrp45)
- rrp46 (exosome subunit Rrp46)

Complexes and other annotated entities (1):
- Nucleolar exosome complex: enables, NAS PMID:29906447

Further genes annotated to more specific terms (5):
caf1, ccr4, pan2, rpm1, SPOM_SPBC9B6.11C
